# positive regulation of miRNA transcription

Organism: Gallus gallus
Source: Gene Ontology annotations
Aspect: biological process
Evidence codes: IBA biological aspect of ancestor; IEA electronic annotation

Any process that activates or increases the frequency, rate or extent of microRNA (miRNA) gene transcription.

Genes annotated directly (1):
- GATA2 (GATA binding protein 2): involved in, IBA; IEA

Genes annotated directly: involved in, IEA (33):
- A0A8V0YHD2
- A0A8V0YNK0
- AR (androgen receptor)
- ATOH8 (atonal bHLH transcription factor 8)
- BMP2 (bone morphogenetic protein 2)
- BMP4 (bone morphogenetic protein 4)
- BMPR1A (bone morphogenetic protein receptor type 1A)
- EGFR (epidermal growth factor receptor)
- ETS1 (v-ets avian erythroblastosis virus E26 oncogene homolog 1)
- FOS (Fos proto-oncogene, AP-1 transcription factor subunit)
- GATA3 (GATA binding protein 3)
- GATA4 (GATA binding protein 4)
- GNL3 (G protein nucleolar 3)
- HIF1A (hypoxia inducible factor 1 alpha subunit)
- IL10 (interleukin 10)
- JUN (Jun proto-oncogene, AP-1 transcription factor subunit)
- MKL2 (MKL1/myocardin like 2)
- MYB (MYB proto-oncogene, transcription factor)
- MYC (v-myc avian myelocytomatosis viral oncogene homolog)
- NGFR (nerve growth factor receptor)
- NOTCH2 (notch 2)
- NR3C1 (nuclear receptor subfamily 3 group C member 1)
- PAX6 (paired box 6)
- PRL (prolactin)
- SMAD6 (SMAD family member 6)
- SMARCA4 (SWI/SNF related, matrix associated, actin dependent regulator of chromatin, subfamily a, member 4)
- SREBF1 (sterol regulatory element binding transcription factor 1)
- SREBF2 (sterol regulatory element binding transcription factor 2)
- SRF (serum response factor)
- STAT3 (signal transducer and activator of transcription 3)
- TERT (telomerase reverse transcriptase)
- TGFB2 (transforming growth factor beta 2)
- WT1 (Wilms tumor 1)

Identifier: GO:1902895
Synonyms: positive regulation of microRNA gene transcription; positive regulation of pri-miRNA gene transcription; positive regulation of pri-miRNA transcription by RNA polymerase II; positive regulation of pri-miRNA transcription from RNA polymerase II promoter; positive regulation of primary miRNA gene transcription; up regulation of pri-miRNA transcription from RNA polymerase II promoter
Parent terms: is a positive regulation of DNA-templated transcription; is a regulation of miRNA transcription; is a positive regulation of miRNA metabolic process
Regulates: positively regulates miRNA transcription
